# Uterine Cervical Neoplasms

Organism: Homo sapiens
Source: miEAA, miRWalk Diseases mature

microRNAs (14):
hsa-miR-10a-5p, hsa-miR-19a-3p, hsa-miR-19b-3p, hsa-miR-21-5p, hsa-miR-214-3p, hsa-miR-218-5p, hsa-miR-23b-3p, hsa-miR-24-3p, hsa-miR-302a-3p, hsa-miR-302b-3p, hsa-miR-302c-3p, hsa-miR-302d-3p, hsa-miR-34a-5p, hsa-miR-497-5p
